Set: GOBP_REGULATION_OF_PROTEIN_LOCALIZATION_TO_MEMBRANE
Species: Homo sapiens
Database: MSigDB 2026.2.Hs, GO biological process
Description: regulation of protein localization to membrane
Exact source: GO:1905475

Members (171):
ZDHHC2, PDZK1, PPFIA1, INS, RAP1A, LRP1, TMEM108, STX3, MIR223, ATP2C1, GPC1, CNST, ARF6, TNF, ANXA13, TMBIM1, MRAP, HRAS, WNK4, AP2M1, RHOQ, VPS4A, SORBS1, FZD9, RACK1,
GPER1, CLTC, DSG3, LARGE1, WNK3, DAB2, GRIPAP1, LGALS13, EFCAB7, GHSR, CNPY4, PIK3R1, ZMYND8, LRRC15, NLGN2, EPHB2, GPC2, EZR, PPP2R5A, GRK2, CAMK2G, AP2B1, CIB1, PRNP, ACTB,
AKAP5, GPC5, SIRT6, EPHA2, PRKCH, NETO2, BCL2L1, NETO1, TRAF6, DPP10, GPC4, TNFAIP6, STAC2, IQSEC2, CAMK2D, CAMK2A, PRKCE, IFNG, VTI1B, CDK5, MAP2K1, GIT1, DSG1, PGRMC1, GBP1,
GPC6, DAG1, CRIPT, CDH2, STAC, RAB11A, KIF5B, EPB41L3, AGR2, ARHGEF16, AR, RAMP3, CACNG2, ZDHHC7, MMP14, LAMC1, PKDCC, ITGB1, STAC3, CLIP3, NUMB, LGALS3, ALDH7A1, VAMP4, LZTFL1,
RHOG, LDLRAP1, EGFR, VPS26B, PRKACA, MESD, PLS1, ITGA3, ZDHHC5, GPC3, IFT27, GABARAP, DLG1, PTPN9, SSH1, LYPLAL1, LYPLA1, ADAM10, SQSTM1, SLC5A3, TGFB1, SHISA6, ARRB1, MUSK, PRKN,
PPP1R9B, CD81, MEST, ZDHHC8, PID1, CSK, TMEM59, ACSL3, ATP2B4, OLFM1, APPL1, RANGRF, LAMA1, ABI3, EPHA3, LGI1, AKT1, GSN, LAMB1, RSC1A1, WNK1, SFN, ARHGAP44, PKP1, CPLX1,
PICALM, TREM2, ADAM22, VIL1, LRP4, RAB11FIP2, PRKCI, SLC30A1, PIK3CA, WNT3A, MRAP2, FYN, NRXN1, STX4, NKD2, SPTBN1, PDPK1, CLN3, CAMK2B, OGT, NECAB2
